# antigen processing and presentation of endogenous peptide antigen via MHC class I via ER pathway, TAP-dependent

Organism: Mus musculus
Source: Gene Ontology annotations
Aspect: biological process
Evidence codes: IDA direct assay

The process in which an antigen-presenting cell expresses a peptide antigen of endogenous origin on its cell surface in association with an MHC class I protein complex following intracellular transport via a TAP-dependent ER pathway. The peptide is typically a fragment of a larger endogenous protein which has been degraded within the cell and becomes associated with the MHC class I molecule in the ER following TAP-dependent transport from the cytosol. Class I here refers to classical class I molecules.

Genes annotated directly (3):
- H2-D1 (histocompatibility 2, D region locus 1): acts upstream of or within, IDA PMID:1538753
- Tap2 (transporter 2, ATP-binding cassette, sub-family B (MDR/TAP)): acts upstream of or within, IDA PMID:1538753
- H2-K1 (histocompatibility 2, K1, K region): acts upstream of or within, IDA PMID:1538753

Identifier: GO:0002485
Synonyms: endogenous peptide antigen processing and presentation via MHC class I via ER pathway, TAP-dependent; TAP-dependent antigen processing and presentation of endogenous peptide antigen via MHC class I via ER pathway; TAP-dependent endogenous peptide antigen processing and presentation via MHC class I via ER pathway
Parent terms: is a antigen processing and presentation of endogenous peptide antigen via MHC class I via ER pathway
